# CA6

Organism: Caenorhabditis elegans
Source: Alliance of Genome Resources curated wild-type expression

Male specific neuron, innervates dorsal muscles

Genes expressed here (3):
- cho-1 (High-affinity choline transporter 1): (Nematoda Life Stage, in situ reporter) PMID:26705699
- ida-1 (Receptor-type tyrosine-protein phosphatase-like ida-1): (Nematoda Life Stage, in situ reporter) PMID:11086294
- unc-17 (Vesicular acetylcholine transporter unc-17): (Nematoda Life Stage, in situ reporter) PMID:26705699

Identifier: WBbt:0003804
Parent terms: is a CA neuron
